Disease: pancytopenia
Species: Homo sapiens
Database: Rat Genome Database disease ontology annotations
Description: An anemia that is characterized by a reduction in the number of red blood cells, white blood cells, and platelets.
Identifier: DOID:12450
Synonyms: pancytopenias
Parent terms: is a anemia; is a hematopoietic system disease
Child terms with annotated genes: Fanconi-like syndrome (2); Myelocerebellar Disorder (2); AUTOINFLAMMATORY-PANCYTOPENIA SYNDROME (1); Banti's Syndrome (4); Immunodeficiency 111 (1)
Evidence codes: EXP inferred from experiment; IAGP association of genotype and phenotype; IMP mutant phenotype; ISO sequence orthology; ISS sequence or structural similarity

Genes annotated directly (33):
- SYP (synaptophysin): IAGP from ClinVar PMID:25741868
- TSPEAR (thrombospondin type laminin G domain and EAR repeats): IAGP from ClinVar PMID:22678063
- MOCOS (molybdenum cofactor sulfurase): EXP from CTD PMID:29935280
- EPO (erythropoietin): EXP from CTD PMID:9051142
- UNC13D (unc-13 homolog D): IAGP from ClinVar PMID:14622600; IAGP from ClinVar PMID:16278825
- TMEM67 (transmembrane protein 67): IAGP from ClinVar PMID:19466712
- TERT (telomerase reverse transcriptase): IAGP from ClinVar PMID:17785587
- CSF3 (colony stimulating factor 3): EXP from CTD PMID:17505274
- DDX41 (DEAD-box helicase 41): IAGP from ClinVar PMID:25741868
- DNAJC21 (DnaJ heat shock protein family (Hsp40) member C21): IAGP from ClinVar PMID:25741868
- ZCCHC8 (zinc finger CCHC-type containing 8): IAGP from ClinVar PMID:25741868
- MECOM (MDS1 and EVI1 complex locus): EXP from CTD PMID:27725143; IAGP from ClinVar PMID:25741868
- AP3B1 (adaptor related protein complex 3 subunit beta 1): IAGP from ClinVar PMID:25741868
- LIG4 (DNA ligase 4): IAGP from ClinVar PMID:11779494
- KIF5B (kinesin family member 5B): IAGP from ClinVar
- THPO (thrombopoietin): IAGP from ClinVar PMID:24085763
- DKC1 (dyskerin pseudouridine synthase 1): IAGP from ClinVar
- TCN2 (transcobalamin 2): IAGP from ClinVar PMID:16199547
- IKZF1 (IKAROS family zinc finger 1): IAGP from ClinVar PMID:28492532
- FANCC (FA complementation group C): IMP PMID:10627482; ISO PMID:9531583
- TTR (transthyretin): IAGP from ClinVar PMID:10211412
- POLA1 (DNA polymerase alpha 1, catalytic subunit): IAGP from ClinVar PMID:25741868
- EPAS1 (endothelial PAS domain protein 1): ISO PMID:12750163
- DHFR (dihydrofolate reductase): EXP from CTD PMID:21310276
- NUDT15 (nudix hydrolase 15): ISS from MouseDO
- F10 (coagulation factor X): IAGP from ClinVar PMID:12028042
- RHOG (ras homolog family member G): IAGP from ClinVar PMID:9614181
- RPL27A (ribosomal protein L27a): EXP from CTD PMID:21674502
- SLC46A1 (solute carrier family 46 member 1): EXP from CTD PMID:21346251
- MMADHC (metabolism of cobalamin associated D): IAGP from ClinVar PMID:25741868
- NLRC4 (NLR family CARD domain containing 4): IAGP from ClinVar PMID:25741868
- HADHB (hydroxyacyl-CoA dehydrogenase trifunctional multienzyme complex subunit beta): IAGP from ClinVar PMID:25741868
- RUNX1 (RUNX family transcription factor 1): IAGP from ClinVar PMID:30990344

Further genes annotated to more specific terms (10):
ACE, DNASE2, DPP9, ITGB3, MTHFR, SAMD9, SAMD9L, SERPINE1, SLX1A, SLX4
